Organism: Homo sapiens
Source: miEAA, miRTarBase mature

microRNAs (79):
- hsa-miR-6752-5p
- hsa-miR-550a-3-5p
- hsa-miR-450a-2-3p
- hsa-miR-193b-3p
- hsa-miR-221-5p
- hsa-miR-362-3p
- hsa-miR-4271
- hsa-miR-6811-3p
- hsa-miR-6756-5p
- hsa-miR-6857-5p
- hsa-miR-3941
- hsa-miR-4266
- hsa-miR-483-3p
- hsa-miR-8089
- hsa-miR-4701-3p
- hsa-miR-608
- hsa-miR-4262
- hsa-miR-4435
- hsa-miR-4700-5p
- hsa-miR-218-5p
- hsa-miR-92b-3p
- hsa-miR-6763-5p
- hsa-miR-8073
- hsa-miR-4779
- hsa-miR-6769b-5p
- hsa-miR-4279
- hsa-miR-329-3p
- hsa-miR-5582-5p
- hsa-miR-622
- hsa-miR-6514-3p
- hsa-miR-181b-5p
- hsa-miR-4269
- hsa-miR-92a-1-5p
- hsa-miR-6842-5p
- hsa-miR-214-5p
- hsa-miR-1271-3p
- hsa-miR-432-5p
- hsa-miR-550a-5p
- hsa-miR-4651
- hsa-miR-6895-3p
- hsa-miR-6803-5p
- hsa-miR-6810-5p
- hsa-miR-7110-5p
- hsa-miR-6769a-5p
- hsa-miR-6768-5p
- hsa-miR-6835-5p
- hsa-miR-181c-5p
- hsa-miR-637
- hsa-miR-4725-3p
- hsa-miR-603
- hsa-miR-3689d
- hsa-miR-6780b-5p
- hsa-miR-3150b-3p
- hsa-miR-181d-5p
- hsa-miR-765
- hsa-miR-3190-5p
- hsa-miR-181a-5p
- hsa-miR-6715b-5p
- hsa-miR-6766-5p
- hsa-miR-4667-5p
- hsa-miR-8485
- hsa-miR-6851-5p
- hsa-miR-1262
- hsa-miR-4695-5p
- hsa-miR-4781-5p
- hsa-miR-6794-3p
- hsa-miR-6077
- hsa-miR-6748-5p
- hsa-miR-2110
- hsa-miR-4646-5p
- hsa-miR-6751-5p
- hsa-miR-124-3p
- hsa-miR-6736-5p
- hsa-miR-6845-3p
- hsa-miR-3150a-3p
- hsa-miR-7155-5p
- hsa-miR-4784
- hsa-miR-4666a-5p
- hsa-miR-8064

microRNA set: UNC5B
